# Farber lipogranulomatosis

Organism: Rattus norvegicus
Source: Alliance of Genome Resources disease annotations
Evidence codes: IEA electronic annotation

A lipid storage disease that is characterized by abnormalities in swallowing, cognition, joint function, and central nervous system due to a deficiency in the enzyme ceramidase that results in sphingolipids deposition.

Associated genes (1):
- Asah1 (N-acylsphingosine amidohydrolase 1): implicated via orthology, IEA based on ASAH1 (Hsa), Asah1 (Mmu)

Identifier: DOID:0050464
Synonyms: AC deficiency; acid ceramidase deficiencies; acid ceramidase deficiency; ceramidase deficiencies; Ceramidase Deficiency; Farber's Disease
Parent terms: is a sphingolipidosis; is a lipid storage disease
